Organism: Homo sapiens
Source: GeneSigDB
Tissue: Lymphoma
Study organism: Human
Platform: Custom cDNA Array
Source paper: PMID 12925741, Figure31

Genes (60):
AAMP, ADA, AGA, AGPAT1, APBB1, B2M, BSG, CASP3, CD59, COPS5, DDX24, DGCR2, DHPS, DNM1L, EIF2B1, EMP3, ENPP2, EREG, EXT1, FGL2, FLOT2, GCH1, GET3, GLG1, HARS1,
HEXB, HLA-B, HYAL2, IK, IL2RB, IMPA1, ITGB1, LDLR, LTA4H, LY6E, MAGEA10, MBTPS1, NCSTN, NDRG1, P4HA1, PBX2, PDAP1, POLR2E, POLR2K, PRKCSH, PSEN1, PSMA2, PSMC2, PTDSS1, PTPN12,
PTPRF, SELENOW, SH3GL2, SRPK2, TAX1BP1, TIMP2, TSG101, VDR, XPNPEP1, YKT6

Signature: Lymphoma_Jenner03_75genes
Fig. 3. Identification of genes that define PEL. The 75 genes most associated with PEL by using a Mann-Whitney U test. The majority of genes can be classified by their involvement in either inflammation  adhesion  and invasion or ER  Golgi  and vesicle trafficking. Each column represents one sample  and each row represents one gene. 
